# PMC8872993-41380 2021 1274 MOESM5 ESM.xlsx-Table S7-Supplementary Table S7 TCF7L2 Target Genes Identified By Integration Of RNA-seq And ChIP-seq Data TCF7L2

Organism: Homo sapiens
Source: Enrichr library Rummagene transcription factors
Set type: gene sets mined from supplementary tables of open-access papers
Resource: https://rummagene.com/

Genes (185):
ABHD2, ACTA2, ADAM19, ADAMTS9, AFAP1L2, AIFM1, ALDH4A1, ANKRD13A, ANTXR2, ARHGAP19, ARHGAP31, ARRDC3, ATP1B1, AXIN2, BCL2, BCL7A, BZW1, CADM1, CADM3, CAPZB, CARM1, CBFB, CCSER2, CD151, CD164,
CDC6, CDK5, CDK6, CEND1, CFAP54, CHD5, CHFR, CIRBP, CKS1B, COLEC12, CPNE5, CRELD1, CTNNBIP1, CTSC, CX3CL1, CYLD, DCBLD2, DCLK2, DISC1, DKK1, DNAJC5, DOCK4, DOK5, DPYSL3, EFHD1,
EFR3B, EGFR, EHMT1, ENTPD7, EPAS1, EXT1, FANCD2, FBLN1, FEN1, FMNL2, FNDC4, FST, FURIN, G3BP1, GEMIN5, GLI3, GLIS3, GNG3, GPCPD1, GPR137B, GPR153, GRWD1, HINT3, HRH1, IFITM1,
IFITM3, IGDCC4, INAVA, JUP, KIFC1, KLF3, KLHDC8A, LAMC1, LMO7, LOXL3, LRP4, LRRC49, MAGI2, MAPK8IP1, MED24, MEX3A, MFAP1, MKX, MT1X, MT2A, MYO10, MYO18A, MYO5A, NAP1L1, NATD1,
NAV2, NCAN, NCAPD2, NCAPH, NEMP1, NFIA, NFIB, NKD1, NREP, NSMF, NT5C3B, NTN1, NUDT14, OGFOD3, OLA1, PADI2, PEDS1, PEDS1-UBE2V1, PLAU, PLEKHH1, PPIL6, PTGR3, PTX3, RAB3D, RAB8B,
RABEP2, RAPH1, RASA3, RNF44, RPS27L, SAMD8, SAMHD1, SATB1, SDC1, SDCBP, SETBP1, SLC20A2, SLC26A2, SLC2A1, SLC30A1, SLC45A4, SLC50A1, SLC6A9, SLIT1, SNAI2, SOX4, SP1, SPA17, SRF, SRGAP3,
SRPRA, SYPL1, TAB2, TACC1, TBC1D9, TCF19, TCF7, TCF7L2, TENM4, TLE3, TLE6, TMEM169, TMEM97, TMPO, TOP2A, TPM1, TRAF5, TRIM69, TSPAN11, TTLL4, TUBB3, UBE2D1, UBE2E3, UROS, WASF1,
WBP11, WIPI1, YAP1, ZEB2, ZIC1, ZMIZ1, ZMYND10, ZNRF3, ZSWIM5, ZSWIM6

Study: PMC8872993
